# negative regulation of flagellated sperm motility

Organism: Macaca mulatta
Source: Gene Ontology annotations
Aspect: biological process
Evidence codes: IBA biological aspect of ancestor; IEA electronic annotation

Any process that stops, prevents or reduces the frequency, rate or extent of flagellated sperm motility.

Genes annotated directly (3):
- A0A5F8AN13: involved in, IEA
- SEMG2 (semenogelin 2): involved in, IEA
- SPINLW1 (epididymal peptidase inhibitor): involved in, IBA; IEA

Identifier: GO:1901318
Parent terms: is a negative regulation of cilium movement; is a regulation of flagellated sperm motility; is a negative regulation of cilium-dependent cell motility; is a negative regulation of reproductive process
Regulates: negatively regulates flagellated sperm motility
